CoA-transferase activity
Escherichia coli K-12, Gene Ontology annotations

Catalysis of the transfer of a coenzyme A (CoA) group from one compound (donor) to another (acceptor).

Identifier: GO:0008410
Parent terms: is a transferase activity, transferring sulphur-containing groups
Child terms with annotated genes: L-carnitine CoA-transferase activity (2); acetate CoA-transferase activity (4); citrate CoA-transferase activity (1); formyl-CoA transferase activity (1); acetyl-CoA:oxalate CoA-transferase activity (1); propionyl-CoA:succinate CoA-transferase activity (1); butyrate-acetoacetate CoA-transferase activity (2); crotonobetainyl-CoA hydratase activity (1)
Aspect: molecular function
Evidence codes: IBA biological aspect of ancestor; IEA electronic annotation

Genes annotated directly (2):
- atoD (acetyl-CoA:acetoacetyl-CoA transferase subunit alpha): enables, IEA; IBA
- yfdE (acetyl-CoA:oxalate CoA-transferase): enables, IBA

Genes annotated directly: enables, IEA (5):
atoA, caiB, frc, scpC, ydiF

Further genes annotated to more specific terms (2):
- caiD (crotonobetainyl-CoA hydratase)
- citF (citrate lyase alpha subunit)
